# Hereditary multiple osteochondromas

Organism: Homo sapiens
Source: Enrichr library Rare Diseases AutoRIF Gene Lists
Set type: genes associated with a disease
Resource: https://amp.pharm.mssm.edu/geneshot/

Genes (196):
MAPK8IP1, MARS1, SLC35C1, EFNB1, NOS3, HOXC8, WNT11, CAST, BCAN, BAD, EXTL3, PCNA, ALX3, RB1, SDC2, DCN, RFLNB, KCNJ10, BMP2, PTHLH, GTF2I, TCF7L2, CHAT, BLM, SRI,
FGF8, FUS, ESRRG, ADAR, MRO, BCR, ALX1, FGF10, FES, SDC4, GAL, NOS2, COL2A1, MSN, APC, CTTNBP2, ZNF217, CHSY1, TG, PTPN11, DDIT3, BOLL, NAPB, MEN1, FH,
CD44, ALX4, SELL, DAO, CTNNB1, SLC26A2, GLIPR1, ABO, BCL2, SMAD1, MYB, PTER, ILK, NAV1, GLI1, LIFR, STAT1, MAL, FGF4, RECQL4, PEX16, SOX9, GLIPR2, TP53, SCN3A,
REN, HDAC2, HBEGF, KARS1, SOX5, PTH1R, POMC, ACVR1, MOS, ZMYM2, TTPA, IBSP, PTH2, MSC, IDH1, SDC3, FLNB, EGF, FGF9, GALE, COL9A1, HBD, BRAF, AHR, FGFR1,
RUNX2, GLI2, MMP13, WT1, C7, FLNA, GNAS, NCAN, CRY2, KDM1A, SMAD2, SMAD3, PTH, FGFR3, BMP4, HP, EXT1, GAN, IGF1, SOCS3, ARC, CPO, PAX6, PHF21A, IHH,
SRY, ADARB1, LOX, SMPD1, ZMYM3, LAT, RAD21, HLA-B, CTTNBP2NL, KY, BGN, FGF18, LDLR, VCAN, BBS4, SMPD3, C3, MVD, NPR2, LIF, EXTL1, RFLNA, LEMD3, PDE4D, CDKN1A,
STS, OSM, WRN, RAG1, C6, HDAC1, FOS, MARCO, CHRNB2, SCAI, FAP, EXT2, CTSK, STAT3, GCM2, USF1, SHH, CDKN2A, CDA, PGD, GRPR, SERPINE1, FGF2, TCF4, SOX6,
COL10A1, CDKN1B, IFT80, SHOX, BMPR2, SRC, EFS, KIN, MYC, CASR, TRPS1, FAM20B, EXTL2, WNT1, C5, C2, PLN, PIP, ADA, COL11A2, CAPS
